Structure: embryonic/larval maxillary nerve
Species: Drosophila melanogaster
Database: Alliance of Genome Resources curated wild-type expression
Description: Larval subesophageal nerve carrying axons from the embryonic or larval head, including the terminal organ and the ventral organ, terminating in the subesophageal ganglion.
Identifier: FBbt:00001979
Synonyms: larval maxillary nerve; larval maxillary segmental nerve; mxn; sensory nerve VI; SNVI
Parent terms: is a subesophageal nerve; is a embryonic/larval head nerve; is a maxillary nerve; part of larval maxillary-labial nerve

Genes expressed here (2):
- Ddc (Dopa decarboxylase): (third instar larval stage, immunohistochemistry) PMID:3297852
- lilli (lilliputian): (third instar larval stage, in situ reporter) PMID:11920714
